microRNA set: triglyceride mobilization (GO:0006642)
Species: Mus musculus
Database: miEAA, GO Annotations indirect mature

microRNAs (27):
mmu-miR-1199-5p mmu-miR-122-5p mmu-miR-129-5p mmu-miR-130a-3p mmu-miR-138-5p mmu-miR-142a-3p mmu-miR-146b-5p mmu-miR-149-5p mmu-miR-155-5p mmu-miR-15a-5p mmu-miR-1896 mmu-miR-1903 mmu-miR-1934-5p mmu-miR-195a-5p mmu-miR-199a-5p mmu-miR-200a-3p mmu-miR-204-5p mmu-miR-217-5p mmu-miR-22-3p mmu-miR-24-3p mmu-miR-29b-3p mmu-miR-301b-3p mmu-miR-34a-5p mmu-miR-375-3p mmu-miR-425-5p
mmu-miR-7b-5p mmu-miR-9-5p
